Organism: Homo sapiens
Source: miEAA, GO Annotations indirect mature

microRNAs (99):
hsa-miR-15b-5p hsa-miR-130a-3p hsa-miR-620 hsa-miR-505-3p hsa-miR-4260 hsa-miR-301b-3p hsa-miR-4758-5p hsa-miR-339-5p hsa-miR-3620-5p hsa-miR-100-5p hsa-miR-532-5p hsa-miR-92a-3p hsa-miR-615-3p hsa-miR-1287-5p hsa-miR-2467-3p hsa-miR-382-5p hsa-miR-3187-5p hsa-miR-4531 hsa-miR-92a-1-5p hsa-miR-296-3p hsa-miR-4447 hsa-miR-181b-5p hsa-miR-760 hsa-miR-4505 hsa-miR-4488
hsa-miR-26a-2-3p hsa-miR-301a-3p hsa-miR-4671-3p hsa-miR-24-3p hsa-miR-4656 hsa-miR-148b-5p hsa-miR-4492 hsa-miR-139-5p hsa-miR-4498 hsa-miR-3678-3p hsa-miR-4745-5p hsa-miR-5787 hsa-miR-4675 hsa-miR-4429 hsa-miR-576-5p hsa-miR-6813-3p hsa-miR-5189-5p hsa-miR-6885-5p hsa-miR-2054 hsa-miR-6860 hsa-miR-340-5p hsa-miR-18a-3p hsa-miR-769-5p hsa-miR-6887-5p hsa-miR-3937
hsa-miR-4741 hsa-miR-1296-3p hsa-miR-4724-5p hsa-miR-4799-5p hsa-miR-5690 hsa-miR-30c-5p hsa-miR-149-5p hsa-miR-3666 hsa-miR-26b-5p hsa-miR-4697-5p hsa-miR-4738-3p hsa-miR-495-5p hsa-miR-5001-5p hsa-miR-365a-3p hsa-miR-4481 hsa-miR-8077 hsa-miR-486-3p hsa-miR-328-5p hsa-miR-6795-5p hsa-miR-1238-5p hsa-miR-15a-5p hsa-miR-378g hsa-miR-335-5p hsa-miR-365b-3p hsa-miR-4263
hsa-miR-139-3p hsa-miR-1227-5p hsa-miR-454-3p hsa-miR-99a-5p hsa-miR-1270 hsa-miR-6884-3p hsa-miR-1285-3p hsa-miR-4295 hsa-miR-7109-5p hsa-miR-195-5p hsa-miR-4472 hsa-miR-6829-5p hsa-miR-877-3p hsa-miR-612 hsa-miR-1237-5p hsa-miR-653-3p hsa-miR-762 hsa-miR-130b-3p hsa-miR-4259 hsa-miR-16-5p hsa-miR-4633-5p hsa-miR-432-5p hsa-miR-26a-1-3p hsa-miR-1587

microRNA set: mitochondrion transport along microtubule (GO:0047497)
